Relations of Homo sapiens POM121L4P in curated interaction databases, through Pathway Commons

POM121L4P interacts with TRAF1 (BioGRID) [PMID 25416956]; TRIP6 (BioGRID) [PMID 25416956].